Hypoinsulinemia
Homo sapiens, Enrichr library GeDiPNet 2023

Set type: genes associated with a disease
Resource: http://gedipnet.bicnirrh.res.in/

Genes (16):
ABCC8 APPL1 BLK CEL GCK HNF1A HNF4A INS KCNJ11 KLF11 NAB2 NEUROD1 PAX4 PDX1 RNF125 STAT6
